Organism: Homo sapiens
Source: miEAA, NPInter mature

microRNAs (2):
- hsa-miR-186-3p
- hsa-miR-425-5p

microRNA set: NONHSAG047263
